Organism: Homo sapiens
Source: Enrichr library PFOCR Pathways 2023
Set type: genes read from a pathway figure of a published paper
Resource: https://pfocr.wikipathways.org/

Genes (11):
GLS2, SOD2, G6PDX, GPX1, SLC1A5, CD36, MUC1, SOD1, LDHA, G6PD, FAT1

Gene list: PMC4045475 F3
Study: PMC4045475
